# RGR1 (Rgr1p)

Organism: Saccharomyces cerevisiae
Source: TFLink, small- and large-scale evidence

Targets (681):
AAC1 AAC3 ACC1 ACO1 ACO2 ADA2 ADH1 ADP1 ADR1 ADY4 AFT1 AGP1 AHP1 AIM25 AIM29 AIM36 ALD6 AMD2 AMN1 ANB1 ANP1 APS2 APS3 AQR1 ARA2
ARG1 ARG80 ARO1 ARO10 ARO3 ARO8 ARO9 ASF1 ASI1 ASK1 ASK10 ASN2 ATG19 ATG27 ATG31 ATG33 ATG40 ATG41 ATO3 ATP1 ATP25 AVT4 BAT1 BBP1 BCH2
BDF1 BMH1 BMT5 BOP3 BRP1 BTN2 BUD22 BUD31 BUD9 BUR6 CAR1 CBK1 CBT1 CCT6 CCW12 CCW14 CDC14 CDC19 CDC26 CDC42 CHO2 CHS7 CIN5 CIS3 CIT1
CLB1 CLB2 CLB5 CLB6 CLN1 CLN2 CLN3 CLU1 COA2 COG2 COG8 COQ6 COR1 COS111 CPA1 CPA2 CPR1 CRH1 CSI2 CTK2 CTO1 CWP1 CWP2 CYC1 CYC8
CYR1 CYS4 DCD1 DCV1 DDR2 DFR1 DIA3 DIP5 DLD3 DOT6 DPH6 DSE4 DUR1 DUR3 ECL1 ECM13 ECM33 EDS1 EFB1 EFT1 EGH1 EHD3 ENA1 ENB1 ENO1
ENV9 ERG11 ERG25 ERG3 ERG5 ERP2 ERV14 ERV15 EST3 EXG1 FAR3 FAS1 FBA1 FBP1 FCF1 FET3 FKS1 FKS3 FLC1 FMP48 FPS1 FRE6 FRE8 FRS2 FSF1
FTR1 FUI1 FUN19 FYV12 FYV6 GAS1 GAT1 GAT2 GCD6 GCN20 GCN4 GDH1 GDI1 GDS1 GEA2 GFD2 GIC2 GID8 GIP3 GIS4 GLD1 GLN1 GLY1 GMC1 GND2
GNP1 GPC1 GPD1 GPD2 GPH1 GPM1 GPP1 GPR1 GRX3 GTO1 GTS1 GUP2 HAA1 HAP1 HAP4 HAS1 HEM4 HHF1 HHT1 HIS2 HIT1 HKR1 HMG1 HMS2 HOG1
HOR7 HSC82 HSP12 HSP150 HSP42 HSP60 HSP78 HTA1 HTA2 HTB1 HTB2 HXT3 HXT5 HYM1 HYP2 IES6 ILV2 ILV5 INP2 IPT1 IRC13 IRC15 IRC16 ISA1 ISC10
ISD11 ISU1 IXR1 IZH3 JJJ2 KAE1 KCC4 KEX1 KNH1 KRE33 KRE6 KRS1 LAG2 LCB5 LDB18 LEE1 LEU2 LEU4 LGE1 LSM5 LST8 LYS20 MAM3 MCD4 MCM3
MDJ1 MDM38 MDV1 MDY2 MET17 MET4 MIC19 MID2 MIL1 MIM1 MIP6 MIT1 MLH2 MLP1 MLP2 MNL1 MNN4 MNT3 MOD5 MON1 MOT3 MPC2 MPC3 MRM2 MRP13
MRPL10 MRPL3 MRPS35 MRS3 MSC6 MSH4 MSN4 MSP1 MSS1 MTC7 MTD1 MUD1 MUP1 NAB3 NAT3 NCA3 NCE102 NDE1 NDL1 NET1 NMA1 NOT5 NPR3 NSR1 NTC20
NUP192 NUP2 OLE1 OM14 OPI11 OPT2 OST5 OYE2 PAC1 PAN1 PCL1 PCL2 PDC1 PDR15 PDR16 PDR5 PDS5 PEX1 PEX25 PEX27 PFK2 PFS1 PGK1 PGM1 PHO23
PHO4 PHO89 PIL1 PIM1 PIR1 PMA1 PMD1 PMP1 PMP3 PMT7 PNC1 PNS1 POL32 POP5 PPN1 PPT1 PRE1 PRE2 PRE7 PRK1 PRM8 PRP6 PRY1 PRY2 PRY3
PSA1 PSH1 PTK2 PTP3 PTR2 PTR3 PUB1 PUF2 PUT1 QCR6 QDR2 RAD16 RAD17 RAD7 RAP1 RBA50 RCF2 REC8 REH1 RFT1 RGI2 RGL1 RHB1 RIB3 RKI1
RKR1 RMD6 RMI1 RNH203 RNR2 RNR4 ROX1 ROX3 RPA135 RPA14 RPA190 RPA34 RPA43 RPC17 RPL11A RPL11B RPL12A RPL12B RPL13A RPL13B RPL15B RPL16A RPL16B RPL17B RPL18A
RPL18B RPL19A RPL1B RPL20A RPL21A RPL22B RPL23A RPL23B RPL24A RPL24B RPL25 RPL26A RPL26B RPL27A RPL27B RPL28 RPL2B RPL30 RPL31B RPL32 RPL33B RPL34B RPL35A RPL35B RPL36B
RPL38 RPL39 RPL40A RPL40B RPL41A RPL41B RPL42B RPL43A RPL5 RPL6A RPL6B RPL7A RPL8B RPL9A RPM2 RPP1B RPS0A RPS0B RPS10A RPS10B RPS11B RPS12 RPS14A RPS14B RPS16A
RPS16B RPS17A RPS17B RPS18A RPS19B RPS1A RPS1B RPS2 RPS20 RPS22A RPS23A RPS23B RPS24A RPS25A RPS25B RPS26A RPS26B RPS29A RPS3 RPS30A RPS30B RPS31 RPS4A RPS4B RPS5
RPS6A RPS6B RPS7A RPS7B RPS9B RPT2 RSB1 RSM10 RSM26 RSN1 RTA1 RTS3 SAT4 SBA1 SBP1 SCP1 SCW10 SCW11 SDH6 SDH7 SDS23 SEC10 SEC59 SEC7 SEM1
SER1 SES1 SET5 SFK1 SGO1 SGT2 SGV1 SIM1 SIS1 SIS2 SIT4 SKN1 SKS1 SLM4 SLO1 SLS1 SLU7 SLX8 SMT3 SNA2 SND1 SNF11 SNF4 SNQ2 SNX4
SOK2 SOL3 SOP4 SPL2 SPO20 SPO24 SPO74 SPO77 SPT7 SPT8 SRF1 SRL1 SRO9 SSA1 SSA2 SSF2 SSM4 SST2 STE23 STE6 STP4 SUA5 SUN4 SUR1 SVP26
SWI1 TAL1 TCB1 TCM62 TDA1 TDA3 TDH1 TDH3 TEC1 TEF1 TEM1 TEN1 TFA2 TGL2 THI20 THI21 THI4 TIF4631 TIM10 TIM21 TIM23 TIP1 TIP41 TKL2 TLD1
TMA10 TOS6 TPI1 TPO1 TPO2 TPO4 TRM12 TRZ1 TSA1 TSR4 TVP15 TY1A-A TY1A-DR2 TY1A-DR3 TY1A-DR4 TY1A-DR5 TY1A-GR3 TY1A-LR3 TY1A-LR4 TY1A-ML1 TY1A-ML2 TY1A-MR1 TY1A-NL1 TY1A-OR TY1A-PL
TY1A-PR3 TY1B-DR3 TY1B-DR4 TY1B-DR5 TY1B-GR3 TY1B-LR3 TY1B-ML1 TY1B-ML2 TY1B-MR1 TY1B-NL1 TY1B-OR TY1B-PL TY1B-PR3 TY2A-DR1 TY2A-DR3 TY2A-F TY2A-OR1 TY2B-DR1 TY2B-DR3 TY2B-F TY2B-OR1 TY3A-G TY3B-G TY4A-H TY4A-J
TY4B-H TYE7 TYW3 UBA2 UBC8 UBI4 UBP9 UBX6 UFO1 UGA4 UGO1 URA1 URA10 URA4 UTH1 UTP20 UTP22 UTP6 UTR2 UTR5 VEL1 VHR1 VHR2 VMA3 VMA6
VOA1 VPH2 VPS53 VPS71 VPS73 YAP1801 YAP1802 YAP3 YAP6 YCS4 YGK1 YGK3 YHB1 YHP1 YKU70 YKU80 YML6 YMR1 YOP1 YOX1 YRF1-1 YRF1-5 YRF1-6 YTM1 YVC1
ZEO1 ZPR1 ZRT1 ZRT2 ZTA1 ZWF1
